Organism: Aspergillus nidulans FGSC A4
Source: Gene Ontology annotations
Aspect: biological process
Evidence codes: IBA biological aspect of ancestor

Genes annotated directly (1):
- ANIA_04584 (D-tyrosyl-tRNA(Tyr) deacylase): involved in, IBA

Further genes annotated to more specific terms (136):
ANIA_08255, ANIA_00057, ANIA_04889, ANIA_02747, ANIA_10304, ANIA_08800, trm8, ANIA_02508, ANIA_10353, ANIA_05662, ANIA_05738, ANIA_10719, cbr1, ANIA_10450, ANIA_08780, ANIA_10784, ANIA_00072, ANIA_03652, ANIA_02252, ANIA_02437, clp1, ANIA_03824, ANIA_10771, ANIA_11125, ANIA_04861,
ANIA_02294, ANIA_06368, ANIA_11183, ANIA_01913, ANIA_10195, ANIA_00114, ANIA_02971, ANIA_02967, ANIA_00450, ANIA_04786, ANIA_04631, sitA, ANIA_03657, ANIA_08224, ANIA_10721, nbp35, ANIA_09157, trm5, ANIA_08214, ANIA_00752, ANIA_10475, cia1, ANIA_02150, trm10, ANIA_01486,
ANIA_03702, ANIA_03603, ANIA_00956, ANIA_09406, LSM4, ANIA_10567, ANIA_00984, ANIA_07028, trm44, ANIA_00502, trm61, AN1769, ANIA_03865, ANIA_06088, ANIA_06349, ANIA_00130, ANIA_06111, ANIA_04617, kae1, ANIA_01710, trm82, ANIA_06244, ANIA_05001, ANIA_00936, ANIA_06488,
ANIA_06577, ala1, erdS, ANIA_07361, uba4, ANIA_00705, ANIA_05119, ANIA_11250, dps1, ANIA_06522, ANIA_00191, ANIA_00951, dus3, ANIA_01751, ANIA_00757, ANIA_02451, ANIA_06253, ANIA_00192, ANIA_01380, ANIA_10474, ANIA_00046, ANIA_07479, ANIA_11110, ANIA_04067, ANIA_10395,
ANIA_10551, ANIA_07709, ANIA_06604, ANIA_01447, ANIA_04086, ANIA_03170, ANIA_10393, ANIA_03073, ANIA_00141, ANIA_00190, ANIA_10316, ANIA_06526, ANIA_10406, ANIA_00247, ANIA_00804, dph3, ANIA_01944, ANIA_10832, ANIA_00767, ANIA_01296, ANIA_08867, ANIA_06558, ANIA_03812, ANIA_00189, ANIA_00428,
ANIA_05215, ANIA_02135, ncs2, ANIA_10924, trm6, ppm2, ANIA_04714, ANIA_02499, ANIA_02415, ANIA_06165, ANIA_04093

GO term: tRNA metabolic process
The chemical reactions and pathways involving tRNA, transfer RNA, a class of relatively small RNA molecules responsible for mediating the insertion of amino acids into the sequence of nascent polypeptide chains during protein synthesis. Transfer RNA is characterized by the presence of many unusual minor bases, the function of which has not been completely established.
Identifier: GO:0006399
Synonyms: tRNA metabolism
Parent terms: is a RNA metabolic process
Child terms with annotated genes: tRNA processing (83); tRNA transcription (10); tRNA decay (10); tRNA aminoacylation (35); aminoacyl-tRNA metabolism involved in translational fidelity (7)
